Set: C6orf48
Species: Homo sapiens
Database: Harmonizome dataset Pathway Commons Protein-Protein Interactions
Description: chromosome 6 open reading frame 48.  (NCBI Entrez Gene Database, 50854)
Link: http://www.ncbi.nlm.nih.gov/gene/50854
Set type: interacting protein
Association: protein-protein associations from low-throughput or high-throughput protein-protein interaction data
Measurement: association by data aggregation

Genes (71):
HSPA2, HSPA1L, EXO1, APOA2, PRKDC, AGO2, RCN2, EMD, DNAJA2, KPNB1, PPP2R1A, RACK1, NHERF1, WFS1, CFTR, HSPB1, TJP3, SQOR, COPB1, RYR2, AIFM1, CAPRIN1, PCMT1, BCR, TFG,
ATP2A2, GNA11, WSB1, TMOD3, PSAP, CANX, GRN, ELOB, LMNA, CLTCL1, HSP90AB1, HSPA5, XPO1, NHERF2, B3GNT9, LIMA1, HCLS1, TPM3, SEC61A1, LIN7C, CLCA1, PDCD6, HSPA1B, TIAM1, UBB,
CDH1, ELOC, HAX1, HSPA7, RYK, LMO7, XPNPEP3, HSPA9, ATXN2L, AHSA1, SNX4, ADCY8, PSME2, CAPNS1, HSPD1, LGALS3, THEM6, CSE1L, CLINT1, TJP1, S100A7
